# Pulmonary Fibrosis

Organism: Mus musculus
Source: miEAA, MNDR mature

microRNAs (2):
mmu-miR-21a-5p, mmu-miR-34a-5p
